GO term: termination of RNA polymerase I transcription
Species: Dictyostelium discoideum
Database: Gene Ontology annotations
Description: A transcription termination process that completes the production of a ribosomal RNA transcript. RNAP I termination requires binding of a terminator protein to specific sequences downstream of the transcription unit.
Identifier: GO:0006363
Synonyms: RNA polymerase I transcription termination; transcription termination from Pol I promoter; transcription termination from RNA polymerase I promoter
Parent terms: is a DNA-templated transcription termination; part of transcription by RNA polymerase I
Aspect: biological process
Evidence codes: IBA biological aspect of ancestor

Genes annotated directly (1):
- rpa12 (RNA polymerase I subunit): involved in, IBA
